decreased mechanical nociceptive threshold
Mus musculus, Mouse Genome Informatics, Mammalian Phenotype annotations of single-gene genotypes

a lower than average point at which mechanical pain sensation is first detectable

Identifier: MP:0020954
Synonyms: hyperresponsive mechanical nociception; mechanical hyperalgesia; reduced mechanical nociceptive threshold
Parent terms: is a abnormal mechanical nociception; is a hyperalgesia

Genes whose perturbation gives this phenotype (6):
- Ntn3 (netrin 3): Ntn3<tm1(KOMP)Mbp>/Ntn3<tm1(KOMP)Mbp> PMID:36587114
- Gabrg1 (gamma-aminobutyric acid type A receptor subunit gamma 1): Gabrg1<em1Ktka>/Gabrg1<em1Ktka> PMID:33083721
- Cd200r1 (CD200 receptor 1): Cd200r1<tm1Eakj>/Cd200r1<tm1Eakj> PMID:34921782
- Cd200l2 (CD200 molecule like 2): Cd200l2<tm1.1Hkar>/Cd200l2<tm1.1Hkar> PMID:34921782
- Rab7 (RAB7, member RAS oncogene family): Rab7<em2Rwb>/Rab7<+> PMID:37878717
- Tecpr2 (tectonin beta-propeller repeat containing 2): Tecpr2<em1(IMPC)J>/Tecpr2<em1(IMPC)J>
